# achondrogenesis type IB

Organism: Caenorhabditis elegans
Source: Alliance of Genome Resources disease annotations
Evidence codes: IEA electronic annotation

An achondrogenesis that has material basis in mutation in the SLC26A2 gene which results in umbilical or inguinal hernia and a prominent rounded abdomen.

Associated genes (4):
- sulp-3 (Sulfate permease family protein 3): implicated via orthology, IEA based on SLC26A2 (Hsa)
- sulp-5 (STAS domain-containing protein): implicated via orthology, IEA based on SLC26A2 (Hsa)
- sulp-4 (STAS domain-containing protein): implicated via orthology, IEA based on SLC26A2 (Hsa)
- sulp-2 (STAS domain-containing protein): implicated via orthology, IEA based on SLC26A2 (Hsa)

Identifier: DOID:0080055
Synonyms: ACG1B; achondrogenesis, Fraccaro type; achondrogenesis type 1B; Fraccaro achondrogenesis
Parent terms: is a autosomal recessive disease; is a achondrogenesis; is a achondroplasia
